Organism: Homo sapiens
Source: miEAA, miRTarBase mature

microRNAs (2):
hsa-miR-19b-3p hsa-miR-26b-5p

microRNA set: RNASE1
